cranioschisis
Mus musculus (genes given as human orthologs), Harmonizome dataset MPO Gene-Phenotype Associations

incomplete closure of the skull, usually congenital (Mammalian Phenotype Ontology, MP_0000919)

Link: http://www.informatics.jax.org/searches/Phat.cgi?id=MP:0000919
Set type: phenotype
Association: gene-phenotype associations from phenotyping studies of knockout mice
Measurement: association by various assays depending on phenotype

Genes (9):
- CASP3 (caspase 3)
- CYCS (cytochrome c, somatic)
- TFAP2A (transcription factor AP-2 alpha)
- CELSR1 (cadherin EGF LAG seven-pass G-type receptor 1)
- KDM6A (lysine demethylase 6A)
- FOXI3 (forkhead box I3)
- ZIC3 (Zic family zinc finger 3)
- APAF1 (apoptotic peptidase activating factor 1)
- GRHL2 (grainyhead like transcription factor 2)
